Organism: Rattus norvegicus
Source: Alliance of Genome Resources disease annotations
Evidence codes: IEA electronic annotation

Associated genes (3):
- Coq6 (coenzyme Q6 monooxygenase): implicated via orthology, IEA based on COQ6 (Sce)
- Lztr1 (leucine zipper like post translational regulator 1): implicated via orthology, IEA based on LZTR1 (Hsa)
- Smarcb1 (SWI/SNF related BAF chromatin remodeling complex subunit B1): implicated via orthology, IEA based on SMARCB1 (Hsa)

Further genes annotated to more specific terms (2):
- Vegfa (vascular endothelial growth factor A)
- Nf2 (NF2, moesin-ezrin-radixin like (MERLIN) tumor suppressor)

Disease: schwannomatosis
A RASopathy characterized by the development of schwannomas or hybrid nerve sheath tumors.
Identifier: DOID:3204
Synonyms: congenital cutaneous neurilemmomatosis; neurilemmomatosis; neurinomatosis; SWN
Parent terms: is a RASopathy; is a neurilemmoma; is a neurofibromatosis
Child terms with annotated genes: schwannomatosis 1 (1); schwannomatosis 2 (1); vestibular schwannomatosis (3)
